# Lymphoma_Staub09_113genes

Organism: Homo sapiens
Source: GeneSigDB
Tissue: Lymphoma
Study organism: Human
Platform: affy_U133A
Source paper: PMID 19399471, SuppTable21

Supplementary Table 2 WIPF1 correlation and survival/relapse association for 112genes of the WIPF1 module and WIPF1 itself

Genes (107):
ABCG2, ABTB2, ADAM19, AGGF1, ANKRD40, ANPEP, AR, ARL1, ARL6IP4, ARMC9, ASCL3, ASIC4, ASNS, ATN1, AVEN, AXL, B4GALNT1, BACH2, BAX, BIN1, BIRC5, BTG2, C12orf43, C1QB, CASP10,
CCL16, CCN4, CDC14A, CHRDL1, CHRNA4, CLDN16, CNIH4, CNKSR1, COMP, CORO2B, COX7C, CPNE1, CRISPLD2, CYLC1, CYP2E1, DAAM2, DDN, DDX50, DDX6, DECR2, DEDD, DIP2A, DLK1, DTX4, EEF1G,
EFHD2, FGL1, GPR75, GTPBP2, HOXC4, HSPA14, IVL, KCNQ4, KLF2, MADCAM1, MOB3B, MRPL16, MRPS11, MS4A1, MS4A12, MS4A6A, NELFA, NF1, NIP7, NLK, NOLC1, NOS1, NT5E, PAPSS2, PCNT,
PECR, PEX13, PGCKA1, PGM1, PHB2, PLA2G2E, PODNL1, REEP2, RIOX2, RLIG1, RPS27L, SCHIP1, SCN10A, SCUBE2, SH2B1, SLC24A1, SLC25A10, SLC39A7, SMARCD3, SUPT4H1, TACC3, TFG, THBD, TMBIM1, TPPP,
TXNIP, UBE2E3, URI1, WIPF1, ZNF230, ZSCAN32, ZSWIM8
